GO term: protein kinase A regulatory subunit binding
Species: Xenopus tropicalis
Database: Gene Ontology annotations
Description: Binding to one or both of the regulatory subunits of protein kinase A.
Identifier: GO:0034237
Synonyms: PKA regulatory subunit binding
Parent terms: is a protein kinase A binding
Aspect: molecular function
Evidence codes: IBA biological aspect of ancestor; IEA electronic annotation

Genes annotated directly (1):
- prrc1 (proline-rich coiled-coil 1): enables, IEA; IBA

Genes annotated directly: enables, IBA (10):
- prkaca (protein kinase, cAMP-dependent, alpha catalytic subunit)
- akap8 (A-kinase anchoring protein 8)
- akap14 (A-kinase anchoring protein 14)
- akap9 (A-kinase anchoring protein 9)
- akap1 (A-kinase anchoring protein 1)
- wasf1 (WASP family member 1)
- akap8l (A-kinase anchoring protein 8 like)
- akap7 (A-kinase anchoring protein 7)
- wasf2 (WAS protein family member 2)
- wasf3 (WAS protein family member 3)
